Organism: Mus musculus
Source: Alliance of Genome Resources disease annotations
Evidence codes: IEA electronic annotation

Associated genes (12):
- Ccng2 (cyclin G2): marker via orthology, IEA based on CCNG2 (Hsa)
- Chd4 (chromodomain helicase DNA binding protein 4): implicated via orthology, IEA based on CHD4 (Hsa)
- Cxcr4 (C-X-C motif chemokine receptor 4): marker via orthology, IEA based on CXCR4 (Hsa)
- Cyp24a1 (cytochrome P450, family 24, subfamily a, polypeptide 1): implicated via orthology, IEA based on CYP24A1 (Hsa)
- Gpx3 (glutathione peroxidase 3): implicated via orthology, IEA based on GPX3 (Hsa)
- Il6 (interleukin 6): implicated via orthology, IEA based on IL6 (Hsa)
- Map3k1 (mitogen-activated protein kinase kinase kinase 1): implicated via orthology, IEA based on MAP3K1 (Hsa)
- Mapk14 (mitogen-activated protein kinase 14): implicated via orthology, IEA based on MAPK14 (Hsa)
- Mir20a (microRNA 20a): marker via orthology, IEA based on MIR20A (Hsa)
- Mre11a (MRE11A homolog A, double strand break repair nuclease): implicated via orthology, IEA based on MRE11 (Hsa)
- Nbn (nibrin): implicated via orthology, IEA based on NBN (Hsa)
- Xrcc5 (X-ray repair complementing 5): implicated via orthology, IEA based on XRCC5 (Hsa)

Further genes annotated to more specific terms (6):
- Kdm6a (lysine (K)-specific demethylase 6A)
- Stat6 (signal transducer and activator of transcription 6)
- Stat3 (signal transducer and activator of transcription 3)
- Stat4 (signal transducer and activator of transcription 4)
- Slc7a5 (solute carrier family 7 (cationic amino acid transporter, y+ system), member 5)
- Eef2 (eukaryotic translation elongation factor 2)

Disease: rectum cancer
A colorectal cancer that is located in the rectum.
Identifier: DOID:1993
Synonyms: cancer of rectum; carcinoma of rectum; carcinoma of the rectum; malignant neoplasm of rectum; malignant rectal tumor; malignant rectum tumor
Parent terms: is a colorectal cancer
Child terms with annotated genes: Rectum Carcinoma (6)
